Organism: Homo sapiens
Source: Harmonizome dataset Pathway Commons Protein-Protein Interactions
Set type: interacting protein
Association: protein-protein associations from low-throughput or high-throughput protein-protein interaction data
Measurement: association by data aggregation

Genes (463):
AAK1, AAMP, ACAT1, ACTA2, ACTB, ACTBL2, AGL, AGO1, AGO2, AHSA1, AIFM1, AKT1, ALB, ALDH3A2, ALYREF, ANK2, ANKFY1, ARG1, ATG16L1, ATG3, ATG4B, ATG7, ATP5F1A, ATP5F1B, ATP6V1G2,
AZGP1, BAD, BAK1, BAX, BBC3, BCL2, BCL2L1, BCL2L11, BID, BIK, BMF, C18orf32, C1QBP, CAD, CALR, CANX, CAPZB, CARM1, CCT2, CCT3, CCT6A, CCT7, CDC5L, CDSN, CHTOP,
CKAP4, CKB, CLTC, CLTCL1, CPSF6, CSTA, CTPS1, CTSA, CUL3, CYCS, DAP3, DAZAP1, DDX1, DDX17, DDX21, DDX24, DDX3X, DDX5, DGAT2L7P, DHX15, DHX30, DHX36, DHX9, DLST, DNAJA1,
DNAJC10, DOK1, DOK7, DPF2, DSG1, DSG4, DSP, DUT, DYNC1LI1, EBNA1BP2, EEF1A1, EEF1A2, EEF1B2, EEF1G, EEF2, EFTUD2, EIF2AK2, EIF4A1, ELAVL1, ENO1, ENO2, EPRS1, EWSR1, EXOSC3, FAU,
FLG2, FTO, FTSJ3, FUS, G3BP1, G3BP2, GABARAP, GABARAPL2, GAPDH, GARS1, GFAP, GM2A, GPC6, GPI, GRWD1, GSTP1, GTF3C3, GTPBP4, GUCY2F, H1-10, H1-2, H2AC4, H2BC13, H2BC21, H4C6,
HACD3, HADHA, HADHB, HNRNPA0, HNRNPA1, HNRNPA2B1, HNRNPA3, HNRNPAB, HNRNPC, HNRNPD, HNRNPDL, HNRNPF, HNRNPH1, HNRNPH2, HNRNPH3, HNRNPK, HNRNPL, HNRNPM, HNRNPR, HNRNPU, HNRNPUL1, HRK, HSD17B10, HSP90AA1, HSP90AA2P,
HSP90AB1, HSP90B1, HSPA1B, HSPA1L, HSPA4, HSPA4L, HSPA5, HSPA6, HSPA7, HSPA8, HSPA9, HSPB1, HSPD1, HSPE1, HSPH1, HYOU1, IGF2BP1, IGF2BP3, ILF2, ILF3, IMPDH2, IPO5, IRGQ, JUP, KARS1,
KEAP1, KHSRP, KRT1, KRT10, KRT13, KRT14, KRT16, KRT2, KRT24, KRT3, KRT31, KRT33B, KRT35, KRT5, KRT6A, KRT6B, KRT6C, KRT71, KRT75, KRT76, KRT77, KRT78, KRT80, KRT82, KRT85,
KRT9, KYAT3, LANCL1, LARP1, LGALS3BP, LIN7A, LRRC15, LUC7L2, LYAR, MAP1B, MARS1, MATR3, MCCC2, MDH2, MIF, MOV10, MPP2, MTPN, MYBBP1A, NAP1L1, NAP1L4, NBR1, NCBP1, NEDD4, NEK9,
NFKB1, NIPSNAP1, NIPSNAP2, NOC3L, NOM1, NOP2, NPM1, NUCLEOLIN, NUDT1, NUDT21, NUP210, NUP88, P4HB, PABPC1, PABPC4, PABPN1, PACS1, PAICS, PAIP2, PCMT1, PDCD6, PDIA3, PDIA6, PDXK, PEBP1,
PFN1, PFN2, PHB1, PHB2, PHGDH, PINK1, PKM, PKP1, PLOD1, PLOD3, PLRG1, PMAIP1, POLR2E, PPIA, PPP1CA, PPP1CC, PPP2R1A, PPP3CB, PRDX1, PRDX2, PRDX3, PRDX4, PRDX6, PRKACA, PRKCI,
PRKDC, PRKN, PRMT1, PRPF19, PRPF38B, PRPF6, PRPH, PSPC1, PTBP1, PUF60, PURA, PWP1, PYGL, RAB11FIP5, RAE1, RANBP2, RANBP6, RBBP4, RBM28, RBM34, RBM39, RBM4B, RBMXL2, RCBTB1, RCN2,
RFC1, RFC2, RFC4, RO60, RPL10, RPL10A, RPL10L, RPL11, RPL12, RPL13, RPL13A, RPL14, RPL15, RPL18, RPL19, RPL21, RPL22, RPL23, RPL23A, RPL24, RPL27, RPL28, RPL3, RPL30, RPL31,
RPL34, RPL35A, RPL36, RPL4, RPL5, RPL6, RPL7, RPL7A, RPL8, RPLP0, RPLP1, RPLP2, RPS10, RPS11, RPS13, RPS15A, RPS16, RPS17, RPS18, RPS19, RPS2, RPS20, RPS23, RPS24, RPS25,
RPS3, RPS4X, RPS5, RPS6, RPS7, RPS8, RPS9, RPTN, RRP1, RSL1D1, RTCB, RTRAF, S100A9, SDHA, SEC23A, SEC23B, SEC24C, SERBP1, SERPINB3, SERPINH1, SF3B4, SFPQ, SLC25A3, SLC25A5, SMARCA4,
SMARCB1, SMARCC1, SMARCC2, SMC1A, SNRNP200, SNRNP27, SNRNP70, SNRPA, SNRPB, SNRPC, SNRPD1, SNRPD2, SNRPD3, SNRPE, SNRPF, SNRPG, SPTAN1, SPTBN1, SQSTM1, SRSF1, SRSF10, SRSF11, SRSF2, SRSF3, SRSF4,
SRSF5, SRSF7, SSB, SSBP1, SSR4, STBD1, STIP1, STRAP, STRBP, SYNCRIP, TAF15, TARDBP, TBC1D2B, TCP1, TFG, TGM1, TGM3, THOC6, TIA1, TIAL1, TMC1, TMEM160, TNRC6B, TOP1, TP53,
TP53BP2, TRA2A, TRAP1, TRIM21, TRIM28, TRIM45, TSLIG3A, TSR2, TTBK2, TUBA1C, TUBA4A, TUBB, TUBB1, TUBB4B, TUFM, TUT4, TXN, U2AF1, U2AF2, UBA5, UBA52, UBC, UNC80, VIM, VSIG8,
WBP2, WDR5, WDR62, WDR77, XRCC5, XRCC6, XRN2, YAE1, YBX1, YBX3, YWHAE, YWHAZ, ZNF638

Gene list: BCL2L2-PABPN1
BCL2L2-PABPN1 readthrough. This locus represents naturally occurring read-through transcription between the neighboring BCL2L2 (BCL2-like 2) and PABPN1 (poly(A) binding protein, nuclear 1) genes on chromosome 14. The read-through transcript encodes a fusion protein that shares sequence identity with each individual gene product. [provided by RefSeq, Dec 2010] (NCBI Entrez Gene Database, 100529063)
Link: http://www.ncbi.nlm.nih.gov/gene/100529063
